Organism: Mus musculus
Source: miEAA, miRTarBase mature

microRNAs (26):
mmu-let-7a-5p, mmu-let-7b-5p, mmu-let-7c-5p, mmu-let-7d-5p, mmu-let-7e-5p, mmu-let-7f-5p, mmu-let-7g-5p, mmu-let-7i-5p, mmu-miR-10a-5p, mmu-miR-10b-5p, mmu-miR-139-5p, mmu-miR-1961, mmu-miR-290a-5p, mmu-miR-292a-5p, mmu-miR-298-5p, mmu-miR-3065-5p, mmu-miR-3082-5p, mmu-miR-339-5p, mmu-miR-363-5p, mmu-miR-5135, mmu-miR-665-3p, mmu-miR-706, mmu-miR-709, mmu-miR-759, mmu-miR-876-5p,
mmu-miR-98-5p

microRNA set: Cts8
